# pelvic inflammatory disease

Organism: Rattus norvegicus
Source: Rat Genome Database disease ontology annotations
Evidence codes: IDA direct assay; ISO sequence orthology

A female reproductive system disease that is characterized by an infection of the female reproductive organs.

Genes annotated directly (4):
- Dock11 (dedicator of cytokinesis 11): ISO from ClinVar
- Ptx3 (pentraxin 3): ISO PMID:21679133
- Crp (C-reactive protein): ISO PMID:21679133
- Il4 (interleukin 4): treatment, IDA PMID:24589604

Further genes annotated to more specific terms (7):
- Casp7 (caspase 7)
- Casp9 (caspase 9)
- Cftr (CF transmembrane conductance regulator)
- Trem1 (triggering receptor expressed on myeloid cells 1)
- Casp3 (caspase 3)
- Il1a (interleukin 1 alpha)
- Casp6 (caspase 6)

Identifier: DOID:1003
Synonyms: adnexitis; inflammatory pelvic diseases; PID
Parent terms: is a bacterial infectious disease; is a Pelvic Infection; is a Adnexal Diseases
Child terms with annotated genes: endometritis (6); salpingitis (1)
